HBZ (Homo sapiens): relations recorded in curated interaction databases

HBZ interacts with APP (BioGRID) [PMID 21832049]; ARHGAP24 (BioGRID) [PMID 36168627]; BIRC5 (IntAct/BioGRID) [PMID 28514442, 33961781]; CARD10 (IntAct/BioGRID) [PMID 32296183]; CCL21 (BioGRID) [PMID 33961781]; CCNDBP1 (IntAct/BioGRID) [PMID 32296183]; CUL1 (BioGRID) [PMID 27697867]; CYSRT1 (IntAct/BioGRID) [PMID 32296183]; DOCK8 (IntAct/BioGRID) [PMID 25416956]; FGFR3 (IntAct/BioGRID/HPRD) [PMID 16169070]; FN1 (BioGRID) [PMID 19738201]; GOLGA6L9 (IntAct/BioGRID) [PMID 32296183]; HBB (BIND/IntAct/BioGRID/HPRD) [PMID 6683087, 11159543, 11747442, 25502805, 31515488, 32296183]; HBD (IntAct/BioGRID) [PMID 25416956, 32296183]; HBE1 (IntAct/BioGRID) [PMID 11159543, 32296183]; HBG1 (IntAct) [PMID 6683087]; HBG2 (IntAct) [PMID 6683087]; HBM (IntAct/BioGRID) [PMID 32296183]; HBQ1 (IntAct/BioGRID) [PMID 32296183]; HNRNPD (BioGRID) [PMID 15231747]; HNRNPK (IntAct/BioGRID) [PMID 32296183]; HRAS (BioGRID) [PMID 30442766]; HTT (IntAct) [PMID 17500595]; IKBKG (IntAct/BioGRID) [PMID 20098747]; ITGA4 (BioGRID) [PMID 22623428].
HBZ interacts with JUND (BioGRID) [PMID 18078517]; KHDRBS2 (IntAct/BioGRID) [PMID 25416956, 31515488]; KHDRBS3 (IntAct/BioGRID) [PMID 32296183]; KRAS (BioGRID) [PMID 30442766]; KRT31 (IntAct/BioGRID) [PMID 32296183]; KRT40 (IntAct/BioGRID) [PMID 25416956]; KRTAP10-3 (BioGRID) [PMID 25416956]; KRTAP10-7 (IntAct/BioGRID) [PMID 25416956]; KRTAP10-9 (IntAct/BioGRID) [PMID 25416956]; MRPL34 (IntAct/BioGRID) [PMID 28514442, 33961781]; MTUS2 (IntAct/BioGRID) [PMID 32296183]; MYH9 (BioGRID) [PMID 33961781]; MYO18A (IntAct/BioGRID) [PMID 28514442]; NBPF19 (BioGRID) [PMID 32296183]; NDUFA13 (BioGRID) [PMID 33961781]; NFATC2IP (BioGRID) [PMID 33961781]; NOTCH2NLA (IntAct/BioGRID) [PMID 25416956, 31515488, 32296183]; NOTCH2NLC (IntAct) [PMID 32296183]; NRAS (BioGRID) [PMID 30442766]; NTAQ1 (IntAct/BioGRID) [PMID 32296183]; RBMY1A1 (IntAct/BioGRID) [PMID 32296183]; RNF123 (BioGRID) [PMID 29676528]; SIRT5 (IntAct/BioGRID) [PMID 28514442, 33961781]; SP1 (BioGRID) [PMID 18078517]; SYCE3 (IntAct/BioGRID) [PMID 28514442, 33961781].
HBZ interacts with UPF2 (BioGRID) [PMID 15231747]; VCAM1 (IntAct/BioGRID) [PMID 19738201, 22623428].
HBZ is affected by heme (IntAct) [PMID 6539334, 6683087, 7543751, 9665850, 11159543, 14681455 and 2 more].
HBZ is in a complex with HBB (IntAct) [PMID 6539334, 11159543, 14681455, 19740759, 24100324]; HBE1 (IntAct) [PMID 7543751, 9665850, 11159543, 14681455, 19740759]; HBG1 (IntAct) [PMID 6683087, 7543751, 11159543, 14681455, 19740759]; HBG2 (IntAct) [PMID 6683087, 7543751, 11159543, 14681455, 19740759].